# intellectual developmental disorder, autosomal dominant 70

Organism: Homo sapiens
Source: GenCC gene-disease validity submissions

Genes (1):
- SETD2 (SET domain containing 2, histone lysine methyltransferase): limited (autosomal dominant, Ambry Genetics)

Identifier: MONDO:0859333
